microRNA set: C16orf45
Species: Homo sapiens
Database: miEAA, miRTarBase mature

microRNAs (26):
hsa-miR-106a-3p hsa-miR-122-5p hsa-miR-1283 hsa-miR-1307-3p hsa-miR-130a-3p hsa-miR-130b-3p hsa-miR-183-5p hsa-miR-215-3p hsa-miR-301a-3p hsa-miR-301b-3p hsa-miR-3135b hsa-miR-3194-3p hsa-miR-3652 hsa-miR-3666 hsa-miR-4295 hsa-miR-4430 hsa-miR-454-3p hsa-miR-4638-5p hsa-miR-500b-3p hsa-miR-504-3p hsa-miR-5197-5p hsa-miR-564 hsa-miR-5691 hsa-miR-6773-3p hsa-miR-6805-3p
hsa-miR-6879-3p
